# thymus epithelium morphogenesis

Organism: Danio rerio
Source: ZFIN single-gene phenotypes, by affected structure or process
Aspect: biological process

The process in which the thymus epithelium is generated and organized.

Genes whose perturbation gives this phenotype (1):
- chd7 (chromodomain helicase DNA binding protein 7): (disrupted) AB + MO2-chd7 ZDB-PUB-180122-2

Identifier: GO:0097536
Synonyms: thymic epithelium morphogenesis
Parent terms: is a morphogenesis of an epithelium; part of thymus development
